HP_LIMB_GIRDLE_MUSCLE_WEAKNESS
Homo sapiens, MSigDB 2026.2.Hs, Human Phenotype Ontology

Limb-girdle muscle weakness. Weakness of the limb-girdle muscles (also known as the pelvic and shoulder girdles), that is, lack of strength of the muscles around the shoulders and the pelvis. [https://orcid.org/0000-0002-0736-9199]

Exact source: HP:0003325

Members (85):
- ABHD5 (abhydrolase domain containing 5, lysophosphatidic acid acyltransferase)
- ACTA1 (actin alpha 1, skeletal muscle)
- ALG14 (ALG14 UDP-N-acetylglucosaminyltransferase subunit)
- ALG2 (ALG2 alpha-1,3/1,6-mannosyltransferase)
- ANO5 (anoctamin 5)
- BAG3 (BAG cochaperone 3)
- BICD2 (BICD cargo adaptor 2)
- CFL2 (cofilin 2)
- COL12A1 (collagen type XII alpha 1 chain)
- COL6A1 (collagen type VI alpha 1 chain)
- COL6A2 (collagen type VI alpha 2 chain)
- COL6A3 (collagen type VI alpha 3 chain)
- CRPPA (CDP-L-ribitol pyrophosphorylase A)
- CRYAB (crystallin alpha B)
- DAG1 (dystroglycan 1)
- DGUOK (deoxyguanosine kinase)
- DNA2 (DNA replication helicase/nuclease 2)
- DNAJB6 (DnaJ heat shock protein family (Hsp40) member B6)
- DNMT3B (DNA methyltransferase 3 beta)
- DPAGT1 (dolichyl-phosphate N-acetylglucosaminephosphotransferase 1)
- DPM3 (dolichyl-phosphate mannosyltransferase subunit 3, regulatory)
- DUX4 (double homeobox 4)
- DUX4L1 (double homeobox 4 like 1 (pseudogene))
- DYSF (dysferlin)
- FDX2 (ferredoxin 2)
- FKRP (fukutin related protein)
- FLNC (filamin C)
- FRG1 (FSHD region gene 1)
- GALC (galactosylceramidase)
- GDAP1 (ganglioside induced differentiation associated protein 1)
- GFPT1 (glutamine--fructose-6-phosphate transaminase 1)
- GMPPB (GDP-mannose pyrophosphorylase B)
- GNE (glucosamine (UDP-N-acetyl)-2-epimerase/N-acetylmannosamine kinase)
- GYG1 (glycogenin 1)
- HACD1 (3-hydroxyacyl-CoA dehydratase 1)
- HNRNPDL (heterogeneous nuclear ribonucleoprotein D like)
- HSPB8 (heat shock protein family B (small) member 8)
- ITGA7 (integrin subunit alpha 7)
- KLHL41 (kelch like family member 41)
- LARGE1 (LARGE xylosyl- and glucuronyltransferase 1)
- LDB3 (LIM domain binding 3)
- LMNA (lamin A/C)
- LMOD3 (leiomodin 3)
- LRIF1 (ligand dependent nuclear receptor interacting factor 1)
- MAP3K20 (mitogen-activated protein kinase kinase kinase 20)
- MATR3 (matrin 3)
- MORC2 (MORC family CW-type zinc finger 2)
- MT-TE (mitochondrially encoded tRNA glutamic acid)
- MTAP (methylthioadenosine phosphorylase)
- MUSK (muscle associated receptor tyrosine kinase)
- MYH7 (myosin heavy chain 7)
- MYL2 (myosin light chain 2)
- MYOT (myotilin)
- NEB (nebulin)
- OPA1 (OPA1 mitochondrial dynamin like GTPase)
- PABPN1 (poly(A) binding protein nuclear 1)
- PHKA1 (phosphorylase kinase regulatory subunit alpha 1)
- PHKB (phosphorylase kinase regulatory subunit beta)
- PLEC (plectin)
- PLIN4 (perilipin 4)
- PNPLA2 (patatin like domain 2, triacylglycerol lipase)
- POLG (DNA polymerase gamma, catalytic subunit)
- POLG2 (DNA polymerase gamma 2, accessory subunit)
- POMK (protein O-mannose kinase)
- POMT1 (protein O-mannosyltransferase 1)
- POMT2 (protein O-mannosyltransferase 2)
- POPDC1 (popeye domain cAMP effector 1)
- PSAP (prosaposin)
- RRM2B (ribonucleotide reductase regulatory TP53 inducible subunit M2B)
- RYR1 (ryanodine receptor 1)
- SELENON (selenoprotein N)
- SGCA (sarcoglycan alpha)
- SGCB (sarcoglycan beta)
- SLC25A4 (solute carrier family 25 member 4)
- SMCHD1 (structural maintenance of chromosomes flexible hinge domain containing 1)
- SMN1 (survival of motor neuron 1, telomeric)
- SMN2 (survival of motor neuron 2, centromeric)
- TNNT1 (troponin T1, slow skeletal type)
- TNPO3 (transportin 3)
- TPM2 (tropomyosin 2)
- TPM3 (tropomyosin 3)
- TRIM32 (tripartite motif containing 32)
- TTN (titin)
- TWNK (twinkle mtDNA helicase)
- VCP (valosin containing protein)
